Organism: Sus scrofa
Source: Gene Ontology annotations
Aspect: molecular function
Evidence codes: IEA electronic annotation

Genes annotated directly (1):
- HDAC9 (histone deacetylase 9): enables, IEA

GO term: histone H4K16 deacetylase activity, hydrolytic mechanism
Catalysis of the reaction: histone H4 N6-acetyl-L-lysine (position 16) + H2O = histone H4 L-lysine (position 16) + acetate. This reaction represents the removal of an acetyl group from lysine at position 16 of the histone H4 protein.
Identifier: GO:0034739
Synonyms: histone deacetylase activity (H4-K16 specific); histone H4-K16 deacetylase activity
Parent terms: is a histone H4K deacetylase activity; is a histone deacetylase activity, hydrolytic mechanism
